# kinetochore assembly

Organism: Candida dubliniensis CD36
Source: Gene Ontology annotations
Aspect: biological process
Evidence codes: IEA electronic annotation

The aggregation, arrangement and bonding together of a set of components to form the kinetochore, a multisubunit complex that is located at the centromeric region of DNA and provides an attachment point for the spindle microtubules.

Genes annotated directly (1):
- CD36_35175 (uncharacterized protein): acts upstream of or within, IEA

Further genes annotated to more specific terms (6):
ARP8, CD36_04230, CD36_30090, CHL4, HTA3, POL2

Identifier: GO:0051382
Parent terms: is a kinetochore organization; is a protein-containing complex assembly; is a membraneless organelle assembly
Child terms with annotated genes: CENP-A containing chromatin assembly (6)
